Disease: nervous system disorder
Species: Homo sapiens
Database: DisGeNET, curated associations
UMLS: C0027765
Class: Disease or Syndrome

Associated genes (53):
- BDNF (brain derived neurotrophic factor): score 0.40; CTD; 1 papers
- GFAP (glial fibrillary acidic protein): score 0.40; CTD; 3 papers
- TNF (tumor necrosis factor): score 0.40; CTD; 1 papers
- ACHE (acetylcholinesterase (Yt blood group)): score 0.35; CTD; 1 papers
- NGF (nerve growth factor): score 0.35; CTD; 1 papers
- SCN8A (sodium voltage-gated channel alpha subunit 8): score 0.35; CTD; 1 papers
- SOD1 (superoxide dismutase 1): score 0.35; CTD; 1 papers
- CASP3 (caspase 3): score 0.32; CTD; 1 papers
- ABCB1 (ATP binding cassette subfamily B member 1): score 0.32; CTD; 2 papers
- SLC2A1 (solute carrier family 2 member 1): score 0.32; CTD; 1 papers
- SLC6A3 (solute carrier family 6 member 3): score 0.32; CTD; 1 papers
- TYMS (thymidylate synthetase): score 0.32; CTD; 1 papers
- CHRNA4 (cholinergic receptor nicotinic alpha 4 subunit): score 0.31; CTD; 1 papers
- CSF3 (colony stimulating factor 3): score 0.31; CTD; 1 papers
- DHFR (dihydrofolate reductase): score 0.31; CTD; 2 papers
- DPYD (dihydropyrimidine dehydrogenase): score 0.31; CTD; 1 papers
- MTHFR (methylenetetrahydrofolate reductase): score 0.31; CTD; 1 papers
- NOS1 (nitric oxide synthase 1): score 0.31; CTD; 1 papers
- NOTCH1 (notch receptor 1): score 0.31; CTD; 1 papers
- PENK (proenkephalin): score 0.31; CTD; 1 papers
- PRODH (proline dehydrogenase 1): score 0.31; CTD; 1 papers
- PTGS2 (prostaglandin-endoperoxide synthase 2): score 0.31; CTD; 1 papers
- TTPA (alpha tocopherol transfer protein): score 0.31; CTD; 1 papers
- TTC19 (tetratricopeptide repeat domain 19): score 0.31; CTD; 1 papers
- ADRB2 (adrenoceptor beta 2): score 0.30; CTD; 1 papers
- ASCL1 (achaete-scute family bHLH transcription factor 1): score 0.30; CTD; 1 papers
- ATF3 (activating transcription factor 3): score 0.30; CTD; 2 papers
- CASP9 (caspase 9): score 0.30; CTD; 1 papers
- ABCC2 (ATP binding cassette subfamily C member 2): score 0.30; CTD; 1 papers
- CYP2C8 (cytochrome P450 family 2 subfamily C member 8): score 0.30; CTD; 1 papers
- CYP2C9 (cytochrome P450 family 2 subfamily C member 9): score 0.30; CTD; 1 papers
- EN1 (engrailed homeobox 1): score 0.30; CTD; 1 papers
- FOXG1 (forkhead box G1): score 0.30; CTD; 1 papers
- FOS (Fos proto-oncogene, AP-1 transcription factor subunit): score 0.30; CTD; 1 papers
- GUSB (glucuronidase beta): score 0.30; CTD; 2 papers
- ID3 (inhibitor of DNA binding 3): score 0.30; CTD; 1 papers
- KCNQ2 (potassium voltage-gated channel subfamily Q member 2): score 0.30; CTD; 1 papers
- MTRR (5-methyltetrahydrofolate-homocysteine methyltransferase reductase): score 0.30; CTD; 1 papers
- NEUROD1 (neuronal differentiation 1): score 0.30; CTD; 1 papers
- NFATC2 (nuclear factor of activated T cells 2): score 0.30; CTD; 1 papers
- SERPINE1 (serpin family E member 1): score 0.30; CTD; 1 papers
- ATXN8OS (ATXN8 opposite strand lncRNA): score 0.30; CTD; 1 papers
- SELENOP (selenoprotein P): score 0.30; CTD; 2 papers
- SHMT1 (serine hydroxymethyltransferase 1): score 0.30; CTD; 1 papers
- SLC10A2 (solute carrier family 10 member 2): score 0.30; CTD; 1 papers
- SLC18A2 (solute carrier family 18 member A2): score 0.30; CTD; 1 papers
- SLC19A1 (solute carrier family 19 member 1): score 0.30; CTD; 1 papers
- ABCG2 (ATP binding cassette subfamily G member 2 (JR blood group)): score 0.30; CTD; 1 papers
- NOD1 (nucleotide binding oligomerization domain containing 1): score 0.30; CTD; 1 papers
- PNPLA6 (patatin like domain 6, lysophospholipase): score 0.30; CTD; 1 papers
- ARFGAP1 (ARF GTPase activating protein 1): score 0.30; CTD; 1 papers
- CAMKK1 (calcium/calmodulin dependent protein kinase kinase 1): score 0.30; CTD; 1 papers
- HES5 (hes family bHLH transcription factor 5): score 0.30; CTD; 1 papers
